Organism: Homo sapiens
Source: Enrichr library ENCODE and ChEA Consensus TFs from ChIP-X
Set type: target genes near binding peaks of a transcription factor in ChIP experiments

Genes (1181):
PEX26, LRRN3, ISLR2, TGM2, HOOK2, NXN, NPY1R, NDUFS7, PAX2, COL26A1, TMEM127, CCDC42, EME2, GPR160, TIMM22, SMPD4, GDF15, ASGR1, SLC9A4, C1S, LPGAT1, NFE2L2, MAP2K1, PTPRE, NEK7,
PDS5B, KATNBL1, LRP4, KIFC2, PLRG1, TSC22D3, FOXD2, SEC31B, USP42, NDUFAF6, MAPK14, DUSP1, ARL5C, PATZ1, PIP5K1C, UNC45A, SUDS3, SLC30A1, RRAD, WNK1, BLOC1S3, SEC14L5, COL1A1, SH3GL1, TBC1D14,
HIC1, ERBB3, METTL2A, MEMO1, ELF3, H6PD, SMARCC2, DECR2, MTX1, PPP2CB, TMEM170A, LRIG2, ACTR1A, GRPR, AKAP8L, NAE1, NIPSNAP2, STK32B, MRPL39, PGBD1, AP5S1, MC3R, DIP2B, TLR6, PIEZO1,
FERMT3, IGFBP4, TBL1XR1, PLEKHG4, PCP4, LSMEM1, AFTPH, SCARA5, HSD17B14, FITM2, ADAMTSL5, TBC1D4, COG1, SIK2, MIR148B, THBS3, EZR, TNFRSF14, SMIM12, SLC26A2, PSMD11, COL9A2, PPFIBP2, PTMS, PSORS1C2,
XXYLT1, NPR1, GRM8, FBXO34, VEZT, GLTP, DPY19L1, EPHB6, STXBP3, SRD5A3, STAG1, TAFA3, AJUBA, ITLN1, RAC3, GAD1, MACF1, SLC2A13, PDRG1, RAB27A, LRRC71, PCNX1, STAM2, PKN3, PPP1CB,
NPBWR1, GJD3, ARRB2, GOLT1A, RAD52, TRIM65, GASK1B, SMOC1, ARPC3, C1QC, ATL1, NUDT1, VPS4A, SLC25A23, ZC3H7A, MED4, NRXN2, KCTD11, TRIB2, UBE2E3, RTN4RL1, VEGFA, PLK2, TPH2, ABCC5,
TONSL, KIF1B, STRA13, BCAS2, CTSA, AZIN1, RPL38, MRPL38, CHPF, CCL1, CARM1, IL12B, PSTPIP2, GLRA2, PIGC, ERP27, ATP5MC2, TELO2, POU2F2, XBP1, SNX18, UNC5CL, LSM11, GRN, ZNF319,
CEACAM1, TM7SF3, KCNT1, SCN2A, NES, VAV2, AHCYL1, HNRNPUL1, GADD45B, SEMA3C, BCR, KCNG3, POC1B, POU2F3, SLC35A2, SOCS3, NCKIPSD, XTBD1, NQO2, ZSWIM7, PCBD2, USP9X, PPM1F, SLC35B1, FFAR1,
MARCKSL1, TIPARP, KIF26A, IFFO1, EFNA4, NECTIN2, TREX1, ELAPOR1, RGS9, PLCD3, SLC5A5, TCHP, TRIM24, NPDC1, MYOF, RHOG, MTMR9, GORASP2, RIPOR3, MARCHF5, SEMA6A, BPI, CEBPD, EEIG2, TBX6,
ANKRD46, ZPBP, SOAT1, ZCCHC9, NDUFA6, CBL, CHD9, NOB1, FMO4, BLTP2, GADD45A, SCGB1C1, HBQ1, PCDHB14, MRPS34, MRM2, ADAMTS16, MESP1, TRAM2, KMT5A, SLIT3, RPGR, RALGDS, UROD, SNRPE,
MYOM3, ADCY4, APP, POLR1F, FAF2, CCDC110, SLC39A13, MAN2A1, HAS2, PRND, METTL25B, TP53, CDC14A, EDN1, TTC21B, TRIP10, TRPV2, TMEM82, RRP9, KAZALD1, RGS3, SPG7, EDAR, TPM4, SH3KBP1,
TAFA2, LTBP1, AAAS, TMEM167B, SMG7, TBC1D21, PDHB, KCNQ3, TRIM14, STIM1, MTHFS, TERC, SCRN2, LRRK1, ATP6V1G2, ELL2, WFDC9, BASP1, PPM1G, LIMD1, IQGAP2, RHBDD2, FBXL15, APOA1, EPHB3,
ZNF251, PPM1J, BEND3, CNEP1R1, SELL, PXN, SERTAD3, MICAL2, LRP1, DMTN, RPL11, MYLK4, PIGV, DUSP16, HNRNPLL, PTGR1, GINS4, BCL6B, ABCA1, NME3, KCNB1, INPP5K, GATA3, B3GLCT, RRS1,
TTC19, MORN3, SLC26A5, CPZ, BCL2L1, MEGF11, MTERF1, APBA1, FBXO43, MAP4K5, TNNI2, PIK3AP1, CENPB, SOCS1, TSFM, SYNPO2, MIR145, SWI5, CUX1, CHCHD10, DNAJC22, HIPK2, MIR449A, KCNK15, ARHGAP27,
MEX3B, PEX5, NABP2, NAPA, RABAC1, JUN, ARTN, TMPRSS9, LYRM9, ANKRD39, SAT1, ODAD1, NT5C1A, CPED1, APOL2, SLC33A2, RAP2C, NDUFAF4, CDH24, METAP1, FXYD3, TBL3, NRTN, GSE1, ARHGAP26,
GPRC5B, PAFAH2, CYC1, VPS36, KLHDC9, TMEM92, MIR92B, KLK10, ITM2C, NTS, NSFL1C, CXXC1, SBF1, ZMIZ1, UBE2Q1, BNIP2, FGF7, ATXN1, PITPNC1, TSHR, PDK2, CCDC97, LIMK2, TEX264, FNTB,
MIR759, ASNSD1, ABCB8, RND3, TTPAL, PTP4A2, CACYBP, RNF207, TBC1D7, PLXDC1, CLASP2, NEURL2, FGD6, LACTB2, DPYSL5, ASTL, RHOF, GOLGA2, ADRA2B, NMNAT1, SORT1, RRH, OLFML3, CBX6, WNT9A,
NLRX1, DIAPH1, ABCA3, WDR25, AGFG1, GNAT1, GRIK4, DUSP23, CENPS, GRK5, SAA3P, EGR1, ZFP36L2, CREM, LMTK2, FAM156A, NOP10, ANKRD2, MOB3B, TMCC2, MET, SLC30A5, PEX10, ANKRD52, PDZD9,
ENC1, POLQ, GLTPD2, PSMG2, ANTXR1, RXFP3, TOR2A, SPAG1, CSMD3, TESK1, RILP, SLC16A14, COIL, DEF6, SLC29A3, SACK1D, ADGRB2, SENP3, MED13L, HLCS, MXD1, LOC100505478, GLI1, CIART, SUFU,
TBL1X, CARS1, PLK3, AOC2, PHLDB1, KPNA6, NPTX1, SLC9A7, BCAR3, TCTN3, CORO2A, DTWD2, EGR2, MAN1A1, BHLHE40, MEGF10, EHBP1L1, LIX1, MGAT5B, LAMC1, COL1A2, ARHGAP4, MED11, NPFF, COL13A1,
ZNF821, CSF3, SLC7A7, HAPLN2, INTS7, GLIPR1L1, TMEM106C, USP2, B4GALT7, MRPL23, LPCAT3, SLC25A1, WNT1, NFKBIA, ZYX, AHSA1, SOCS2, TGFB1, ALPL, MAFA, LETMD1, MTDH, WDR18, TMEM216, SPATA20,
GFI1B, ISG20L2, ANKLE1, PHLPP1, CIB2, WNT11, TMTC2, CDC42EP2, COL14A1, ACSS2, BAK1, MARCHF9, LPCAT4, M6PR, DPY30, RASD1, ERMP1, LZIC, POLM, ITGA10, XYLB, AIPL1, DDAH2, B3GNT7, CEP120,
GRK2, ORAI1, DLX2, ABTB2, SUOX, PTPRU, TYK2, LSR, CTHRC1, KCNH1, NPR3, MIR143, SPHK1, MC5R, STX3, SPEF2, PMPCB, FRG1, UBE2L6, CATSPERZ, B4GALNT1, RPL36, AK3, TYRO3, SPNS1,
PCSK7, DYRK3, ADAMTSL2, PREP, AP1AR, SLC4A8, CCDC142, EPB41L4B, FBXO33, NGFR, PAXBP1, LGI4, KLC2, PHLDA1, TRAPPC2L, VMO1, GNPDA1, TIMCC, PTPRJ, GALT, SLC2A4, SAMD5, RGMA, CPLANE2, OXTR,
AZI2, EIF3G, GDF5, TMEM65, NR6A1, EPB41L4A, ZBTB34, IRGM, RBM17, DYNC1LI2, CIAO3, TCP11, ACBD4, MRPL41, LRP10, MAP4, ZFTRAF1, TM7SF2, NCAM2, MED23, MAP3K5, CCDC73, MIEN1, ADGRF3, MYO7A,
KIF26B, APOO, LHFPL7, ZNF341, POU2F1, EPHB1, GGCX, MED13, GDPD5, MUC1, CISH, CRY1, SFR1, ARHGEF12, DLX3, RASSF3, COX6A1, PACS1, MAPK9, ATOSB, PLEKHG2, GCG, ZNF639, ZNRF1, BAZ2A,
NEK8, MAPKAPK3, GAREM1, MIDN, LYST, HECTD3, SNORA70, SLC25A45, YARS2, PLCL2, VPS26A, CCDC71L, PSMB4, NT5C, NFKB2, AFG2B, NHERF1, MELTF, QKI, PDS5A, HEPACAM2, TPRG1L, NBN, SLC36A1, CHD1L,
MIR449B, TESK2, HEXIM1, CARMIL1, CIAO1, TINF2, ZNF786, SYNJ2, LTBP2, DDX20, CRB2, TMEM102, DACT3, ADCK5, ICA1L, FAM8A1, BTG1, TMPO, ID2, NOXA1, ABT1, MORF4L2, NOTUM, ZC3H10, TMEM158,
LETM2, CXCL12, CLU, VPS37D, ARL2, PARL, NRN1L, DHRS3, NDUFV2, INSYN2B, OSBPL3, SPAG7, CPEB3, SCNN1G, R3HCC1, GGT7, CNTFR, CEMIP2, MAGIX, RASGRP1, CCDC88C, EXOG, ARHGEF17, PEAR1, MAGEL2,
LRCH1, REV1, SFRP4, PLPP6, ARHGEF40, COX14, PARP3, NUP133, SPRY1, RBPJL, TMEM242, BECN1, ABHD14B, NPPC, BAMBI, ESAM, CEP70, DNMT3A, PPIF, BBS10, SEMA5B, RHOC, WDR41, MYC, SLC43A2,
SLC35E4, IRF2BPL, HAUS7, C1RL, THBD, TIGD2, AVPR1A, SPR, LRRC3C, MAFB, KIFAP3, SVIL, CDK5RAP1, CSHL1, BBS1, MIR2861, HGFAC, DDX23, RNF24, MYO1D, ERLIN2, GLIS2, CYP46A1, SH3GLB1, DLL4,
CATSPERG, SNX15, PSMC4, RTN4R, NEMF, GADD45G, GALNT4, MIR130A, RHOQ, ZAR1L, CALCB, FMNL3, IFT38, TRAPPC3, LRRC4C, MIR129-1, NDUFB10, GPR108, CDKL4, FES, KLHL24, DRC12, ZNF638, SUPT3H, RASIP1,
ELN, FAM53B, HCN3, ATG16L1, EEF2K, TOMM6, PLXNA2, LTB4R2, ABLIM3, SYT8, SSH2, RAB13, TMEM51, PLEC, HCRTR1, ARF5, BMP1, FAM220A, DHX8, SMAGP, STAT6, GLOD5, NSG2, ARHGEF16, NUDT17,
PTEN, TAF1C, IL6, TSLIG3C, FAM167B, TGFB3, KIRREL1, PRPF18, DNMBP, EID2B, INPP1, NHLRC1, SIX5, UCKL1, ATP7A, ALKBH2, WWOX, CHST11, DENND4B, SHROOM1, ATAD2B, IGFBP3, FBXO6, SRCIN1, ACHE,
STPG1, PSMD6, COXFA4L2, CASTOR1, FJX1, PIGZ, PENK, TSEN54, FLNB, CACNB3, DIPK1A, PDGFRL, RBCK1, CRH, NEDD4L, ASIC1, ARID2, MTFP1, C1R, IGSF11, CEBPB, RND2, GATAD1, ESRRA, ALG10B,
VTA1, TPGS1, TTLL1, NFIL3, MATCAP1, RTN4, NR1H3, LMOD3, RAPGEF3, BLVRB, MRPL4, NECTIN1, STEAP1, THRB, RBM46, ZNF398, GNPTAB, SLC27A4, SETBP1, TENT5A, ADNP, EIF3F, MIR3960, WDR38, PRSS48,
JAK2, SCAP, CATSPER4, REPS1, MPND, COMTD1, ABR, SRP9, TPD52L2, ZMYND10, CD300LG, MAP3K4, DTL, FEM1A, CDK9, STAG2, PITPNM1, POMK, CDC73, RPP14, ALK, RNF215, RWDD3, ADAMTS17, B3GAT2,
CD55, PIM1, DENND1C, EXT2, C1QBP, JADE2, DEPTOR, MRPL17, KDM7A, CAMTA2, PSMC3IP, RUFY4, UQCRC1, RAD51D, MND1, YJU2, SCAF8, RARS1, UPK2, EFNB1, RAI1, NUDT8, GIPC3, NEK5, HTR1A,
CYB561D1, SCAI, LGR6, RPP25L, PPP6R2, RBM15B, CDS2, UBE2G1, NPC1, ARID3A, ABCA2, NIPAL3, TMCO1, HSD17B6, MARCKS, ARRDC3, HS3ST3B1, DOP1A, PHYKPL, BEND6, QTRT1, TUBB2A, D2HGDH, NUDT19, SAMD4B,
SLC12A9, RASSF5, PRSS56, SLC16A6, DTX4, DNLZ, FAM50B, OMA1, RNASEH2B, RRBP1, FOXS1, MYCL, COL23A1, ABHD14A, IL6R, EPM2A, ATP5ME, FAM167A, CDK5RAP3, CCR10, NCEH1, RNF43, MPC1, PCDHGB7, H2AZ1,
SERTAD2, NOG, PINK1, SIK1, NPR2, SCN5A, FLVCR2, CASKIN2, TRIB1, MICAL3, EP400, OPTN, SLC25A22, CNNM2, ANKRD6, PTBP3, PRMT3, PDE12, PPY, ZZZ3, SOST, GPR156, KLHDC10, ARL8B, KLHL22,
RNF126, ADRA2A, ATP6V0E1, CORIN, EPHA4, ZNF219, MIR449C, ATP5F1D, METTL21A, ELOVL4, TNR, YTHDC2, ESS2, CDK13, IL27RA, PPP1R3B, NCOA3, STK10, SCN3A, AHNAK, ASAP2, FNDC8, AP4E1, CCDC124, IDUA,
VIPAS39, POP7, APMAP, MAPKBP1, DAPK2, ARMC5, SCO2, BDH2, ZFAND4, KCNJ11, RFFL, ATMIN, RNF216, GALNS, ATG101, TMEM121, ARHGDIA, CTXN1, TMEM95, NEU1, SELENOI, PLCL1, MIR200C, YDJC, LMO1,
MEGF8, NYAP1, BTBD18, RELT, ADRM1, HOXC10, THEM6, ANKRD17, NIFK, ZNF3, FHOD3, WNT7B, INKA1, MEAK7, TOMM40L, CAPN1, SGPL1, CDC42BPG, SNAI1, ERCC4, FZD5, EEF2, DNER, TCAM1P, GFM1,
USH1G, IRF9, PPARD, INSRR, GPX8, EHD2, SYS1, USB1, UQCC2, NHEJ1, SMIM5, RNF214, FUCA1, TLCD1, MIR142, ETS2, YPEL2, ANKRD44, EID2, SORCS2, DLK2, ASF1B, KLF16, INHBE, PTPRF,
RBM4B, DDIT4, LSM4, FANCA, DCTPP1, MIR615, CD6, ZNF746, MAN2C1, DSEL, ISCU, VPS18, DNAJB2, U2AF2, COL27A1, COL12A1, MIR141, KDELR1, RRAGA, CEMIP, HES1, UCHL3, APOB, SLX9, PIM2,
MLF2, CDC42EP4, S100A14, ATN1, GOSR1, TIPE2, ANKRD13B, RASGEF1C, KCTD6, ASB6, BRPF3, AGO2, CPNE4, TCEA2, FRS3, CACNA1S, TAS1R1, NFKBIL1, THBS1, RAMP1, TFEB, OPN5, DAZAP2, RNF150, TRAPPC5,
SELENOM, IRGQ, CCDC83, HSD3B7, SF3A3, SH3RF3

Set: SMC3_ENCODE
